Organism: Mus musculus
Source: Mouse Genome Informatics, Mammalian Phenotype annotations of single-gene genotypes

Genes whose perturbation gives this phenotype (22):
- 1700021F13Rik (RIKEN cDNA 1700021F13 gene): 1700021F13Rik<em1Smoc>/1700021F13Rik<em1Smoc> PMID:36318802
- Acvrl1 (activin A receptor, type II-like 1): Acvrl1<tm1Dyl>/Acvrl1<tm1Dyl> PMID:12941632
- Bmp10 (bone morphogenetic protein 10): Bmp10<tm1.1(Gdf2)Minh>/Bmp10<tm1.1(Gdf2)Minh> PMID:23812757
- Commd9 (COMM domain containing 9): Commd9<Gt(AQ0362)Wtsi>/Commd9<Gt(AQ0362)Wtsi> PMID:26553930
- Cyp51 (cytochrome P450, family 51): Cyp51<tm1.1Bfro>/Cyp51<tm1.1Bfro> PMID:21705796
- Dnttip1 (deoxynucleotidyltransferase, terminal, interacting protein 1): Dnttip1<em1Shmc>/Dnttip1<em1Shmc> PMID:32591534
- Eloa (elongin A): Eloa<tm1Aso>/Eloa<tm1Aso> PMID:17170753
- Fgf16 (fibroblast growth factor 16): Fgf16<tm1Nit>/Y PMID:18816849
- Fgf9 (fibroblast growth factor 9): Fgf9<tm1Dor>/Fgf9<tm1Dor> PMID:15621532
- Grk2 (G protein-coupled receptor kinase 2): Grk2<tm1Mca>/Grk2<tm1Mca> PMID:8917529
- Hand2os1 (Hand2, opposite strand 1): Hand2os1<em2Shx>/Hand2os1<em2Shx> PMID:29420831
- Itpa (inosine triphosphatase (nucleoside triphosphate pyrophosphatase)): Itpa<tm1Skmi>/Itpa<tm1Skmi> PMID:19498443
- Med1 (mediator complex subunit 1): Med1<tm1Rgr>/Med1<tm1Rgr> PMID:10882104
- Med24 (mediator complex subunit 24): Med24<tm1Rgr>/Med24<tm1Rgr> PMID:12093747
- Mideas (mitotic deacetylase associated SANT domain protein): Mideas<em1Shmc>/Mideas<em1Shmc> PMID:32591534
- Ncoa6 (nuclear receptor coactivator 6): Ncoa6<tm1Jxu>/Ncoa6<tm1Jxu> PMID:12368298
- Nf1 (neurofibromin 1): Nf1<tm1Fcr>/Nf1<tm1Fcr> PMID:7926784
- Notch2 (notch 2): Notch2<tm1Grid>/Notch2<tm1Grid> PMID:11171333
- Pierce1 (piercer of microtubule wall 1): Pierce1<Gt(OST3440)Lex>/Pierce1<Gt(OST3440)Lex> PMID:27305836
- Pofut1 (protein O-fucosyltransferase 1): Pofut1<tm1Pst>/Pofut1<tm1Pst> PMID:12697902
- Tbx20 (T-box 20): Tbx20<tm1.1Sev>/Tbx20<tm1.1Sev> PMID:15843407
- Wnk1 (WNK lysine deficient protein kinase 1): Wnk1<Gt(OST38262)Lex>/Wnk1<Gt(OST38262)Lex> PMID:19644017

Further genes annotated to more specific terms (79):
Adgrg6, Akap13, Ankrd17, Ate1, Atp2a2, Btaf1, Calr, Casz1, Crebbp, Csnk2a1, Dll4, Egln1, Ep300, Fadd, Fbln1, Fendrr, Fgfr2, Flrt2, Foxh1, Foxp1, Gata4, Gata5, Gja1, Gys1, Itgav,
Jarid2, Jmjd6, Jup, Kdm6a, Kif3a, Lats2, Lemd2, Map3k3, Mapk11, Mapk7, Mecom, Mef2c, Megf8, Men1, Mospd3, Mycn, Myh10, Myl7, Nodal, Notch1, Nprl3, Nrg1, Ntf3, Pdcd10, Pdlim3,
Pgap2, Pkp2, Pparg, Rbm24, Rbp4, Rbpj, Rbpms, Rxra, Shc1, Shroom3, Slc8a1, Smyd1, Sptbn1, Srsf5, Tdg, Tead1, Tgfb2, Tgfbr3, Ttn, Txnrd2, Ubp1, Vcam1, Vegfa, Wasf2, Wt1,
Xirp2, Ywhae, Zfp36l1, Zfpm2

Phenotype: heart hypoplasia
decrease in the number of normal cells in normal arrangement in the heart, typically resulting in decreased size
Identifier: MP:0002740
Synonyms: hypoplastic heart
Parent terms: is a small heart
Child terms with annotated genes: myocardium hypoplasia (86)
